Organism: Gallus gallus
Source: Gene Ontology annotations
Aspect: molecular function
Evidence codes: IEA electronic annotation

Genes annotated directly (1):
- PRKAA2 (protein kinase AMP-activated catalytic subunit alpha 2): enables, IEA

GO term: histone H2BS36 kinase activity
Catalysis of the reaction: histone H2B-serine (position 36) + ATP = histone H2B-phosphoserine (position 36) + ADP. This reaction is the addition of a phosphate group to the serine residue at position 36 of histone H2B.
Identifier: GO:0140823
Synonyms: histone H2B-S36 kinase activity; histone kinase activity (H2B-S36 specific)
Parent terms: is a protein serine/threonine kinase activity; is a histone H2B kinase activity
